OTX2 (orthodenticle homeobox 2)
Homo sapiens, ChIP-Atlas target genes

Method: ChIP-seq peaks within 1 kb of the transcription start site, averaged over public experiments; at most 1,000 genes are listed

Genes ranked by mean peak score (1000):
ZNF668, POU2F1, RP1L1, AOPEP, TPD52, PCARE, SLTM, SNRPE, GLT1D1, YEATS2, ZDHHC22, CCDC181, GUCA1A, CDK4, TRPM3, RCBTB2, CBX5, CLPB, NOVA1, TGFBR3, ZBTB18, TULP4, PEX5L, GABRR3, BCO1,
EYS, DHX9, TIMELESS, ATP6V1G3, WSB1, INTS5, RAD54B, FSBP, PPRC1, TMEM219, RAB3GAP2, UBAP1L, FBXO10, GNAI2, CHN2, USH2A, TAF12, PCBP4, APH1A, H4C3, AGMO, BBOX1, HNRNPD, HEATR4, ABCA7,
CACNA2D4, CNTN4, MAD2L1BP, MYBPHL, PRTG, SNX25, CFAP97, MGP, BRD4, UBE2V1, CDK12, RPL7, RDH10, ZNF609, EXOSC5, BCKDHA, SMARCD2, GGACT, CCDC43, ATP5F1B, SKA2, PRR11, UTP3, RAB3IP, FHL1,
GNB3, DUSP5, DHRS7, RUNX1T1, C6orf62, CD302, FLVCR1, ZNF326, KLHL20, TRMT10A, MTTP, FGD4, TMEM74, MLLT3, CCDC177, NMT1, DCAKD, RPA3, ROBO4, KCNV2, CLUL1, ZNG1E, PCDH8, TCOF1, PLAGL1,
AANAT, ARHGAP9, ECHDC1, CHD7, IFT46, SLC16A6, ARSG, PES1, C6orf163, LRIT2, PACSIN1, EPB41L5, FTCDNL1, ZNG1C, HEXIM2, FAM81B, SPC24, ENAM, RUMY3, LIN37, GTF2H3, EIF2B1, CRYGC, MALSU1, CROCC,
TTF2, VCP, SRGAP2B, RUMY4, CNIH4, XAB2, NT5C2, SPSB3, HSPA4, RNF139, C11orf96, ICA1, PDE4A, IMPDH1, TMEM177, TMEM244, EFCAB11, SLC4A7, NKX6-1, POLR2B, NOA1, HIKESHI, ZNF831, SRGAP2, RUMY1,
MTRNR2L2, IGFBP7, KSR1, ZNG1F, ANO10, VTN, PDE6C, CCNA2, RFLNA, UBOX5, FASTKD5, KRTAP24-1, ZFAND6, KHSRP, PPFIBP2, ANKDD1B, U2AF2, BAZ2A, HECW2, TP53INP2, ZNF576, IRGQ, ADAT1, CSPG5, YTHDF2,
GNB5, MRO, BBS5, PDE6H, TMEM9, ABCF2, CCL26, MED25, RABGAP1L, SPINK4, CPE, SEPTIN9, RNF141, CNGB3, POLR3E, MYL4, BBS12, LNX1, RRP1B, RPGRIP1, HSF2BP, LIX1L, SLC2A3, RRS1, ZNF791,
ZNF490, GSG1, CCDC28A, PVALEF, LMTK1, POGLUT3, DMD, TBC1D9, ATXN7, TDP1, TMCC2, ACBD4, NPS, PCNA, PALLD, MYC, CDS2, SDC2, KLHDC2, POC5, POLQ, RRM2B, ADPRHL1, DICER1, GRAMD1C,
DCT, CEMIP2, ZBED11, SAXO6, LRRC38, CORO1C, PPP6R1, CDIPT, ARNT, TRIB3, COPZ1, CLP1, BNIP3L, MTRNR2L8, TBC1D10B, MYL11, SARM1, SMG5, GOLGB1, CWF19L2, CNRIP1, SEMA4B, SLC25A24, CCDC146, TPM3,
PKN2, RIOK2, RC3H1, NARS2, TRIM51, PDE6G, PUS7L, IRAK4, SLC38A9, GSTCD, UBR2, ITGB7, ZNF574, EIF3CL, EIF3C, TBC1D30, SLC33A1, NETO1, GPRIN3, MFSD11, CDCP2, DUSP6, WDTC1, SPAG16, ASB13,
ZDHHC16, EXOSC1, OXR1, EPS15L1, PGAP3, ERBB2, MTAP, ADAM9, SULT2B1, CPLX4, CTBP2, CDC25A, ZNF124, ABCA5, LACTBL1, SCAPER, FNIP2, PHYHD1, IGF1, LRRC8B, RGS20, ZNF491, ZNF566, FLAD1, MYDGF,
SMIM20, SNRPC, TLX3, SERPINE3, GSKIP, ATG2B, FRMPD1, ZNF286A, CCPG1, PIERCE2, TRIL, C7orf33, FMO2, AATF, SLC25A18, ARGFX, FDXR, CYFIP1, ZNG1B, SRSF2, HPD, PLCH2, TTC39C, CXCL11, GORAB,
AMPD3, EEF2K, COLQ, BDH2, DDX50, ZNF484, SASS6, TNFAIP1, IFT20, SLC26A6, PHB1, HIF1A, RAB30, EIF5A2, TRPM1, KLHL25, ETV3L, JTB, KLHL7, VCPKMT, EML2, COL1A2, PRCC, NPR3, SSBP2,
KCNN3, SLC4A10, HESX1, RPS15, ATF6, AQR, PSMB4, ZNF473, VRK3, HSPB1, CACHD1, SLC16A14, USP1, ZNF202, PDCD1LG2, TDRKH, TAS2R10, IGSF21, FZD2, ZNHIT3, HMGN4, RNF41, OLFM1, ENGASE, KRR1,
OSBP2, CLDN19, RPE65, CCL15, SIRT4, PPFIA2, GTF3C1, PDE6A, HNRNPA0, SNX18, PIP4P1, PRR5L, EXT1, HEPN1, CDC27, TIMM9, KIAA0586, CREM, GALNT2, NUDCD1, MRPS15, RPLP0, POLE3, PGBD4, MYOG,
JMJD1C, EMC7, C9orf43, BBS9, PPP3CC, WFDC10B, AFF1, ANKRD12, ZSCAN4, ARHGAP26, CCNG2, DUSP10, ETFDH, C4orf46, CUL3, MPI, DDX42, CCDC47, MAZ, PTH, TIPARP, KCNF1, COL8A1, HSD17B7, ITGA8,
ATG14, CIMAP3, SMC3, TUBA1C, ABCA4, SPIC, ARMC9, SDR39U1, DLG2, CAPNS1, AKAP11, GPR176, IMPG2, EMB, COX7C, COG3, CFLAR, WDPCP, MDH1, GINS3, MIA3, BSG, ITSN1, CRYZL1, ZNF737,
ZNF93, CEP128, IKZF5, FAM120B, ACADSB, RPL23A, TUBB4B, SZT2, MED8, ESRRG, TM4SF18, SLITRK6, HEXIM1, AGO2, SAMD7, SSH1, CFAP418, NCOA7, TSLIG1, RBBP4, MGST1, SAE1, CHODL, GSC, IFTAP,
TSEN15, LMO1, ALG10, MVB12A, BIN1, ZSCAN5B, IRX5, HNRNPH1, ARR3, BPNT1, TBC1D16, UBQLN4, LAMTOR2, CTH, ZBTB5, IMPG1, MXRA7, RPL6, RUVBL1, METTL17, SEPTIN4, ANKRD17, TRAK2, STRADB, SP2,
DMAC2, PGK1, SRGAP3, BDNF, DLL1, MTF2, RUBCN, DNTTIP2, TTLL4, BORCS5, DDX11, PLA2G12B, C1orf198, TFPT, PRPF31, SIPA1L1, SCNM1, LYSMD1, NF1, CCNG1, TCERG1, DEDD, GGA2, TBC1D31, ZNF724,
SLC12A5, TMEM14B, FAM151A, GTF2F2, SMG8, BLOC1S5, DROSHA, C5orf22, PUM3, PA2G4, RPS6KB2, DHRS3, ZNF428, H4C15, H4C14, DRAP1, C11orf68, DRGX, MORN3, ELAVL2, TUFT1, ZNG1A, MCHR1, MITD1, H2BC8,
H2AC8, ACTR1A, LDHA, SRGAP2C, RUMY2, CISD1, GTF2IRD1, FYCO1, PRMT9, HSPE1-MOB4, HSPE1, HSPD1, ZC3H15, CDC25C, KIF13A, SUFU, POLR3B, FAM76A, ARHGAP28, AKIRIN2, RGSL1, LOC100130520, GPX3, CD300H, CENPF,
ZFP1, FAM234B, TMED8, SAMD15, NGDN, SH3D19, FAM53C, DENND11, TUT1, AFG2A, NUDT6, NUFIP2, PPARD, NRL, DCAF11, CPLX3, SYF2, JAK1, CTNNB1, NICN1, HINT2, LNPEP, NAF1, STIP1, TDRP,
GNGT2, SLC26A7, DPYSL3, CLCN3, ADNP, SF1, NTRK2, PHB2, RPL35A, DRC9, ACADVL, ZBED4, PCYT1B, SEZ6L2, ASPHD1, TBR1, SORBS2, RNF19A, CBFA2T2, GTPBP1, IPMK, FRMPD2, AGA, SLC7A8, CEP83,
KCNK10, RIC8B, RABAC1, HADHB, HADHA, SFSWAP, IFT27, NSUN3, DHFR2, PFDN4, G2E3, RPL32, PIGM, MPZL2, XRCC4, TMEM167A, RPL27, RPL23, RBM19, HMGA1, FBXO46, SLC35B1, FAM219B, DNAAF11, PNPLA6,
PQBP1, TMEM109, RIC8A, BET1L, APOLD1, MAP3K12, ASCL5, ABCA8, YJU2, NVL, MRPL24, EIF3F, SLC35E2A, MATR3, CDK17, ELOC, TOMM40L, MAMLD1, TEFM, ZNF331, ZHX1, TMEM102, PPP1R11, CD82, NFATC2IP,
RBM47, TK1, MAP3K3, KIFC1, STIL, NHSL1, COX8A, SOX15, NRM, LOC100132202, COX16, BANP, SLC25A44, PNLIPRP1, SIAH1, ACIN1, ZNF79, PIP5K1A, HIPK3, EMC4, PSMD3, NDUFA8, MORN5, NXT1, ZSCAN5A,
ABCF3, ZBTB6, BST2, SETD7, ZNF112, DENND2B, DEMA1, RXRG, RNF207, PHF21B, TTI2, WDR11, NHS, CNTLN, EPB41L2, SYT1, PRELID3A, F2RL1, TSPAN31, SART1, CCDC71, GTF2A2, RGR, ANXA11, PEAK1,
HMG20A, WRAP53, TP53, H3-3A, DUSP11, PCDH15, TNC, C2CD2, TCF3, UQCRC2, FDPS, HAX1, SLC35A5, ATG3, SLC25A25, NAIF1, MRLN, ALDH3A2, BLTP1, SLC35E2B, PHF5A, ACO2, HDGFL2, WNK1, E2F3,
MOCS1, CALCOCO1, NOCT, TMEM237, SAP30BP, RECQL5, PPP2CA, AZIN1, BHLHE22, SNAP23, RIMOC1, TCF12, RD3, ZMYM4, PKIB, TMEM160, CNPY1, POLR1F, PRPSAP2, TAF13, CSF1R, LOC100289561, VPS45, TIMM10, ALKBH7,
TCF25, CHCHD2, RPL38, COPS7A, SNX16, CSTF2T, TRIP10, CLASP2, PRDM1, PPIP5K2, GIN1, CHD2, PRMT3, AURKAIP1, COQ5, CFAP53, TMEM87A, TMEM71, GANC, TMEM258, FEN1, TMEM65, TRIM26, SP1, KNL1,
DNAJC5B, VMP1, PTRH2, TTC31, CCDC142, COX7A2L, IPO9, EIF1, OSBPL2, CHRM5, TBL1X, JPT1, ZNF391, PPOX, LRIT3, PHF20L1, SLA, VOPP1, C5orf15, VMO1, UTP11, BAAT, SEMA5B, GRWD1, LRATD2,
LOC102723623, FAM13A, PPFIBP1, POLD2, TMCC1, MCF2, ZNF225, PDIA5, MED1, ARHGEF17, ATF7IP, GPR108, PIKFYVE, DDX6, CASP7, CNKSR3, IL17D, GTPBP2, AIG1, ZNF821, TMED7-TICAM2, TMED7, MAST2, SLC1A3, SF3A3,
NEK2, SLC4A2, UQCC2, FEM1A, CASQ2, COQ10B, RTN4, PRPF4, CDC26, SLC16A1, GALK2, RPGRIP1L, FTO, CS, GPR180, NUP93, MEIOSIN, MPP4, OS9, ANP32E, EVI5L, PRR14, SF3B6, RBM4B, FAM228B,
RPS27, DHX32, PSAP, BTRC, PCM1, SLC7A11, DCLRE1B, AP4B1, ZBBX, DHX8, KHDC4, SLC13A2, INCENP, FGF1, DIXDC1, GOLGA6L1, VKORC1, ZNF423, PHF19, PANK2, MACROH2A1, IGSF10, CCDC141, RBM8A, TMTC3,
CEP290, SCAND1, RSPH3, UBA1, ATP5F1A, TASOR, GBA1, CLASP1, NEMP1, DUS3L, ZNF77, SLC22A8, PRRC2B, ZFP14, RSPO2, PLEKHB2, RBIS, THOC3, TADA1, AP3B1, SMN2, SMN1, CHN1, GBP1, ZNF281,
ASB8, BFSP1, COPS2, GRM6, RAD51AP1, FBXW7, RMDN1, METTL13, RPL35, ARPC5L, MFSD6, ADSS2, FERRY3, THAP12, NFE2L2, GVQW3, DHX16, FAM185A, RNF5, AGPAT1, AP2S1, SYCP1, SLC1A7, SCN2A, RAPGEF4,
ACY1, CD9, KDM4C, ZC3H4, PRIM1, ADGRL2, ADAMTS6, COX7B, NKIRAS1, DCTN1, ATP5IF1, MRPL34, CHRNA9, GRXCR2, PRDM10, ESR1, ALG10B, RPL15, ACOT9, ACYP2, GRAP2, TOR1A, ZNF775, TSACC, GTF2H4,
TMEM94, STXBP4, PHF12, COX11, TIA1, CSNK1G1, TRAIP, CFAP299, SNRPB, KLHL3, HNRNPH2, REEP6, PCSK4, CDC20, MATCAP2, ANLN, ZNF572, MBTPS2, CTU1, ZNF865, SOX4, CDC37, LYPD2, RPF2, ZMYM6
